Compound: ebselen
Species: Homo sapiens
Database: DSigDB
Evidence: text mining of abstracts

Genes named with it (15):
- ABCA1 (ATP binding cassette subfamily A member 1): PMID 21960664, 22001386, 21697181, 20710028, 23991041, 20581086
- ATP8A2 (ATPase phospholipid transporting 8A2): PMID 23716053, 22261073, 20405000, 21437009, 23349483
- BTF3P11 (basic transcription factor 3 pseudogene 11): PMID 21106535, 21106535, 22977247, 22977247, 23360449
- CASP3 (caspase 3): PMID 23496767, 21300091, 23649643, 20371263, 20358476, 24938881
- CYBB (cytochrome b-245 beta chain): PMID 22726689, 20304813, 21570463, 20823099, 22685265
- DECR1 (2,4-dienoyl-CoA reductase 1): PMID 21839146, 23109881, 22726689, 20226235, 23375814, 21436462
- EPHB2 (EPH receptor B2): PMID 21300091, 23727614, 21697181, 20851205, 23874911
- GLRX (glutaredoxin): PMID 23248236, 22977247, 24062305, 24062305, 23900839
- GPX1 (glutathione peroxidase 1): PMID 23496767, 22082249, 24867080, 20363012, 21166922, 20386280
- INS (insulin): PMID 22223263, 21716329, 23795780, 23801580, 22484362, 24807533
- MPO (myeloperoxidase): PMID 23499840, 22813709, 24459295, 19782065, 21835911
- PRDX5 (peroxiredoxin 5): PMID 21030914, 21839146, 23248236, 19782065, 23360449
- ROS1 (ROS proto-oncogene 1, receptor tyrosine kinase): PMID 24906961, 23494481, 22634399, 24490132, 20678908, 19950199
- SLC7A1 (solute carrier family 7 member 1): PMID 22057242, 22491720, 22261181, 22880804, 24033657, 21871560
- TXN (thioredoxin): PMID 21106535, 23248236, 23248236, 22977247, 22977247, 24062305
